Ketoconazole
Homo sapiens, Harmonizome dataset DrugBank Drug Targets

A N-carbonylpiperazine that has formula C26H28Cl2N4O4. (Chemical Entities of Biological Interest Ontology, CHEBI_48339)

Link: http://www.drugbank.ca/drugs/DB01026
Set type: drug
Association: protein-drug associations by manual literature curation
Measurement: association by literature curation

Genes (15):
CYP2A6 ABCB11 CYP3A5 CYP11A1 CYP11B1 AR CYP21A2 CYP51A1 CYP26A1 CYP3A7 CYP2B6 CYP1B1 SLCO1A2 CYP19A1 CYP1A1
